# cellular response to alkaloid

Organism: Homo sapiens
Source: miEAA, miRPathDB GO Biological process mature

microRNAs (4):
hsa-miR-34a-5p, hsa-miR-221-3p, hsa-miR-146a-5p, hsa-miR-96-5p
